# Duhring Brocq disease

Organism: Homo sapiens
Source: Enrichr library Rare Diseases AutoRIF Gene Lists
Set type: genes associated with a disease
Resource: https://amp.pharm.mssm.edu/geneshot/

Genes (169):
ACD ACSL1 ADAM17 ADAM19 ADAM9 AFP AGA AMN ANG AVIL BAD BASP1 BAX BCR BOLL C2 C3 C4A C4B C5 C7 C9 CA2 CARD14 CARS1
CCL11 CCL24 CCL26 CCL5 CCR3 CD1A CD2 CD4 CD44 CD68 CD81 CEACAM5 CFP CGREF1 CIC CLPTM1 CMA1 COL4A5 CPA3 CPM CTAGE1 CTSG CYP2D6 DAO DPP4
DSC3 DSG1 DSG3 DST EED ENPP2 EPO FAS FASLG FOXP3 FRMD4B FRY FSTL1 FUT2 G6PD GALT GAN GPT GRINA GRP GZMB HBA1 HECA HFE HLA-A
HLA-B HLA-C HLA-DPB1 HLA-DQA1 HLA-DQB1 HLA-DRA HLA-DRB1 HP HSPD1 ICAM1 IFI16 IL10 IL13 IL15 IL17C IL2RA IL31 IL36A IL36RN IL4 IL5 ITCH ITGB4 JAK3 KDR
LAG3 LAMA5 LAT LEPR LOX LPP LUM MAG MAK MAL MARCO MIA MKI67 MMP10 MMP12 MMP9 MPO NAMPT NLRP1 NMS NODAL NT5E OAT PA2G4 PALM
PDF PI3 PIP PLEC PNP POLE POMC PPP2R1B PRKN PTGFR RARA REN RRH SCT SELE SELL SREBF2 SRI SRR ST7 STAT2 STAT4 STAT6 TAP2 TARS1
TAT TF TG TGM1 TGM3 TIMP3 TNF TNFSF10 TNN TOX TPO TPSB2 TRAF5 TRPV4 TST TTPA UBC UCHL1 WBP2
